# regulation of systemic arterial blood pressure

Organism: Homo sapiens
Source: miEAA, miRPathDB GO Biological process mature

microRNAs (3):
hsa-miR-125b-1-3p, hsa-miR-199a-5p, hsa-miR-6509-5p
